# Pituitary gonadotropic cell adenoma

Organism: Homo sapiens
Source: Human Phenotype Ontology gene annotations

A type of pituitary adenoma that produces gonadotropins.

Genes with this phenotype in their diseases (3):
- MEN1 (menin 1): Multiple endocrine neoplasia type 1 (ORPHA:652, very rare)
- CDKN2B (cyclin dependent kinase inhibitor 2B): Multiple endocrine neoplasia type 1 (ORPHA:652, very rare)
- CDKN1B (cyclin dependent kinase inhibitor 1B): Multiple endocrine neoplasia type 1 (ORPHA:652, very rare)

Identifier: HP:0011759
Synonyms: Pituitary gonadotropinoma
Parent terms: is a Pituitary adenoma
